Organism: Drosophila melanogaster
Source: Alliance of Genome Resources curated wild-type expression

Genes expressed here (1):
- ey (eyeless): (adult stage, in situ reporter) PMID:18403201

Structure: transmedullary neuron Tm17
Transmedullary wide-field neuron that terminates in lobula layer 4 with both fine and bleb-type arborizations. It displays fine arborizations in medulla layers M1, M3, M8 and M9 (Morante and Desplan, 2008; Fischbach and Dittrich, 1989).
Identifier: FBbt:00003805
Synonyms: Tm17
Parent terms: is a wide field transmedullary neuron
